Gene list: G74722FL
Species: Homo sapiens
Database: Enrichr library GlyGen Glycosylated Proteins 2022
Set type: proteins carrying a glycan
Resource: https://www.glygen.org/

Genes (51):
ITIH2, MUC1, CEL, SERPING1, GP1BA, AHSG, IGF2, SPN, UMOD, SHBG, TNFRSF1B, IFNA2, NGFR, GYPA, THPO, PTPRC, KNG1, MUC2, TNF, CGA, MUC5B, GC, PLG, SEMG2, GYPB,
EPO, SPARCL1, APOC3, PGLYRP2, ALB, TFRC, CHGA, PRG4, MUC5AC, ITIH4, TF, PIK3IP1, HPX, MMP9, GYPC, MUC4, MUC7, LPA, CGB3, F9, C4A, PIGR, YIPF3, IL2, ITIH1,
LDLR
